PMC7685798 F7
Homo sapiens, Enrichr library PFOCR Pathways 2023

Study: PMC7685798
Set type: genes read from a pathway figure of a published paper
Resource: https://pfocr.wikipathways.org/

Genes (20):
BUB1, CDH1, CDK2, CDK7, MAK, MCM2, MCM4, MCM5, MCM6, MCM7, MDM2, MYC, ORC1, ORC2, ORC3, ORC5, PCNA, RAD21, SKP2, SMC3
